Compounds and their targets, Probes & Drugs
Organism: Homo sapiens
Each line gives the genes, then the name.

SCN9A (biochemical pActivity 6.72) -> PD190799
SCN9A (biochemical pActivity 6.72) -> PD190800
SCN9A (biochemical pActivity 6.72) -> PD190938
SCN9A (biochemical pActivity 6.72) -> PD191198
SCN9A (biochemical pActivity 6.72) -> PD191199
SCN9A (biochemical pActivity 6.72) -> PD191200
SCN9A (biochemical pActivity 6.72) -> PD191201
SCN9A (biochemical pActivity 6.72) -> PD191423
SCN9A (biochemical pActivity 6.72) -> PD191424
SCN9A (biochemical pActivity 6.72); SCN5A (biochemical pActivity 6.82); KCNH2 (biochemical pActivity 6.14) -> PD190289
SCN9A (biochemical pActivity 6.72; cellular pActivity 6.72) -> PD189005
SCN9A (biochemical pActivity 6.72; cellular pActivity 6.72) -> PD189820
SCN9A (biochemical pActivity 6.72; cellular pActivity 6.72) -> PD190461
SCN9A (biochemical pActivity 6.72; cellular pActivity 6.72); SCN5A (biochemical pActivity 5.82; cellular pActivity 5.88) -> PD191699
SCN9A (biochemical pActivity 6.73) -> PD189955
SCN9A (biochemical pActivity 6.73) -> PD190036
SCN9A (biochemical pActivity 6.73; cellular pActivity 6.73) -> PD188995
SCN9A (biochemical pActivity 6.73; cellular pActivity 6.73) -> PD189081
SCN9A (biochemical pActivity 6.73; cellular pActivity 6.73) -> PD189595
SCN9A (biochemical pActivity 6.73; cellular pActivity 6.73) -> PD190133
SCN9A (biochemical pActivity 6.73; cellular pActivity 6.73); SCN10A (biochemical pActivity 6.1; cellular pActivity 6.1); CYP3A4 (biochemical pActivity 6.09) -> PD189007
SCN9A (biochemical pActivity 6.74) -> PD190681
SCN9A (biochemical pActivity 6.74) -> PD190797
SCN9A (biochemical pActivity 6.74) -> PD191197
SCN9A (biochemical pActivity 6.74) -> PD191421
SCN9A (biochemical pActivity 6.74); SCN5A (biochemical pActivity 6.96); KCNH2 (biochemical pActivity 5.96) -> PD190378
SCN9A (biochemical pActivity 6.74; cellular pActivity 6.74) -> PD190331
SCN9A (biochemical pActivity 6.74; cellular pActivity 6.74); CYP3A4 (biochemical pActivity 5.75); SCN10A (biochemical pActivity 6.08; cellular pActivity 6.08) -> PD189041
SCN9A (biochemical pActivity 6.74; cellular pActivity 6.75) -> PD189850
SCN9A (biochemical pActivity 6.74; cellular pActivity 6.75) -> PD189874
SCN9A (biochemical pActivity 6.75) -> PD189309
SCN9A (biochemical pActivity 6.75; cellular pActivity 6.75) -> Nav1.7 blocker 24
SCN9A (biochemical pActivity 6.75; cellular pActivity 6.75) -> PD190134
SCN9A (biochemical pActivity 6.75; cellular pActivity 6.75); SCN5A (biochemical pActivity 6.66; cellular pActivity 6.66) -> PD192178
SCN9A (biochemical pActivity 6.76) -> PD189450
SCN9A (biochemical pActivity 6.76) -> PD192032
SCN9A (biochemical pActivity 6.77) -> PD189255
SCN9A (biochemical pActivity 6.77) -> PD189499
SCN9A (biochemical pActivity 6.77) -> PD190678
SCN9A (biochemical pActivity 6.77) -> PD190679
